Organism: Homo sapiens
Source: Probes & Drugs

Targets (18):
- ADRA1A (adrenoceptor alpha 1A): cellular pActivity 5.89
- ADRA2A (adrenoceptor alpha 2A): biochemical pActivity 5.88
- BLANDM-1: biochemical pActivity 5.41
- BLM (BLM RecQ like helicase): biochemical pActivity 6.35
- CHRM2 (cholinergic receptor muscarinic 2): biochemical pActivity 5.41
- CYP2C19 (cytochrome P450 family 2 subfamily C member 19): biochemical pActivity 8.6
- DRD1 (dopamine receptor D1): biochemical pActivity 5.06
- DRD3 (dopamine receptor D3): biochemical pActivity 5.64
- FBXO3 (F-box protein 3): biochemical pActivity 4.78
- HRH3 (histamine receptor H3): biochemical pActivity 4.7
- KDM4E (lysine demethylase 4E): biochemical pActivity 5.2
- LMNA (lamin A/C): biochemical pActivity 5.78
- NFO: biochemical pActivity 6.15
- PMP22 (peripheral myelin protein 22): biochemical pActivity 4.02
- SLC6A2 (solute carrier family 6 member 2): biochemical pActivity 4.96
- SLC6A3 (solute carrier family 6 member 3): biochemical pActivity 5.19
- SLC6A4 (solute carrier family 6 member 4): biochemical pActivity 7.37
- TSHR (thyroid stimulating hormone receptor): biochemical pActivity 4.6

Compound: PENTETIC ACID
